Organism: Homo sapiens
Source: DisGeNET, all sources
Class: Disease or Syndrome

Score 0.1 to 0.3 (9):
ACADL ACADVL BCS1L COX10 COX15 DGUOK SDHA SURF1 NHLRC2

Score below 0.1, mostly text-mined (32):
GPT SLC17A5 CASP3 MLKL ALB CAD CNR2 DNASE1L3 F2RL1 IFN1@ IL17A KRT18 NFE2L2 NOS3 P4HB PIK3CA PIK3CB PIK3CD PIK3CG PPARA PPARG MAPK8 RENBP CCL4 CCL22
VWF TNFSF10 BBC3 IL37 TSLP CLEC4F PERCC1

Disease: Hepatocellular necrosis
UMLS: C1855038
